GO term: homeostasis of number of retina cells
Species: Mus musculus
Database: Gene Ontology annotations
Description: Any biological process involved in the maintenance of the steady-state number of cells within a population of cells in the retina.
Identifier: GO:0048877
Parent terms: is a retina homeostasis; is a homeostasis of number of cells within a tissue
Aspect: biological process
Evidence codes: IMP mutant phenotype

Genes annotated directly (4):
- Elp6 (elongator acetyltransferase complex subunit 6): acts upstream of or within, IMP PMID:27715390
- Epg5 (ectopic P-granules 5 autophagy tethering factor): acts upstream of or within, IMP PMID:27715390
- Gnat2 (G protein subunit alpha transducin 2): acts upstream of or within, IMP PMID:23580486
- Vhl (von Hippel-Lindau tumor suppressor): acts upstream of or within, IMP PMID:22627278
